microRNA set: pantetheine-phosphate adenylyltransferase activity (GO:0004595)
Species: Homo sapiens
Database: miEAA, GO Annotations indirect mature

microRNAs (32):
hsa-miR-6768-3p hsa-miR-520d-5p hsa-miR-26b-5p hsa-miR-548g-3p hsa-miR-4719 hsa-miR-27a-3p hsa-miR-548e-5p hsa-miR-513b-5p hsa-miR-524-5p hsa-miR-548av-3p hsa-miR-27b-3p hsa-miR-4753-5p hsa-miR-5000-5p hsa-miR-126-5p hsa-miR-144-3p hsa-miR-6773-3p hsa-miR-16-1-3p hsa-miR-3681-3p hsa-miR-216a-3p hsa-miR-26a-5p hsa-miR-548ax hsa-miR-4422 hsa-miR-128-3p hsa-miR-15a-3p hsa-miR-4795-3p
hsa-miR-760 hsa-miR-548ao-5p hsa-miR-548n hsa-miR-3611 hsa-miR-5585-5p hsa-miR-331-3p hsa-miR-224-5p
